# gga-miR-12238-3p

Organism: Gallus gallus
Source: miRDB v6.0
Method: targets predicted by MirTarget, scored from 50 to 100; a score above 80 is most likely real

Predicted targets, score 80 to 90 (27):
- USP12-like (ubiquitin specific peptidase 12-like)
- GOT1 (glutamic-oxaloacetic transaminase 1)
- LOC101748353 (uncharacterized LOC101748353)
- CLCN3 (chloride voltage-gated channel 3)
- NAA60 (N-alpha-acetyltransferase 60, NatF catalytic subunit)
- SMIM15 (small integral membrane protein 15)
- SCARI85 (scavenger receptor class I member 85)
- PTPRM (protein tyrosine phosphatase, receptor type M)
- PRADC1 (protease associated domain containing 1)
- HCN2 (hyperpolarization activated cyclic nucleotide gated potassium and sodium channel 2)
- TMSB15B (thymosin beta 15B)
- TCF12 (transcription factor 12)
- KIAA0930 (KIAA0930)
- FAM114A1 (family with sequence similarity 114 member A1)
- CYB561A3 (cytochrome b561 family member A3)
- SLC16A6 (solute carrier family 16 member 6)
- SIM1 (SIM bHLH transcription factor 1)
- CPSF6 (cleavage and polyadenylation specific factor 6)
- UHRF1BP1L (UHRF1 binding protein 1 like)
- RNF11 (ring finger protein 11)
- FAM155B (family with sequence similarity 155 member B)
- MORN4 (MORN repeat containing 4)
- CEP104 (centrosomal protein 104)
- ZIC4 (Zic family member 4)
- ORC5 (origin recognition complex subunit 5)
- DDA1 (DET1 and DDB1 associated 1)
- PLK2 (polo like kinase 2)

Predicted targets, score 90 to 100 (10):
- ARF4 (ADP ribosylation factor 4)
- CCDC127 (coiled-coil domain containing 127)
- CDR2L (cerebellar degeneration related protein 2 like)
- ENTPD2L (ectonucleoside triphosphate diphosphohydrolase 2 like)
- GLOD5 (glyoxalase domain containing 5)
- HELB (DNA helicase B)
- NHLH1 (nescient helix-loop-helix 1)
- PNPLA1 (patatin like phospholipase domain containing 1)
- TRAM2 (translocation associated membrane protein 2)
- USP45 (ubiquitin specific peptidase 45)

Transcript models since retired from RefSeq, score 80 or more (30):
- XM_003642684
- XM_004948010
- XM_015273923
- XM_015278292
- XM_015282838
- XM_015285653
- XM_015285654
- XM_015286081
- XM_015287955
- XM_015287956
- XM_015292729
- XM_015292730
- XM_015294643
- XM_015297072
- XM_015297488
- XM_015297491
- XM_015298163
- XM_015298164
- XM_015298166
- XM_015298167
- XM_015298168
- XM_015298169
- XM_015298170
- XM_015298171
- XM_015298359
- XM_015299169
- XM_015299170
- XM_415281
- XM_415687
- XM_425837
